# HOXA3

Organism: Homo sapiens
Source: miEAA, miRTarBase mature

microRNAs (51):
hsa-miR-103a-3p, hsa-miR-10a-5p, hsa-miR-124-3p, hsa-miR-1296-5p, hsa-miR-151a-5p, hsa-miR-151b, hsa-miR-15a-5p, hsa-miR-15b-5p, hsa-miR-16-5p, hsa-miR-1909-3p, hsa-miR-195-5p, hsa-miR-210-3p, hsa-miR-3131, hsa-miR-3151-3p, hsa-miR-3185, hsa-miR-3192-3p, hsa-miR-3677-5p, hsa-miR-3918, hsa-miR-424-5p, hsa-miR-4330, hsa-miR-4434, hsa-miR-4468, hsa-miR-4511, hsa-miR-4516, hsa-miR-4531,
hsa-miR-4640-5p, hsa-miR-4680-5p, hsa-miR-4726-5p, hsa-miR-497-5p, hsa-miR-548ag, hsa-miR-548ai, hsa-miR-548ba, hsa-miR-570-5p, hsa-miR-5703, hsa-miR-577, hsa-miR-6077, hsa-miR-6081, hsa-miR-611, hsa-miR-6132, hsa-miR-6165, hsa-miR-6722-3p, hsa-miR-6770-5p, hsa-miR-6830-5p, hsa-miR-6836-5p, hsa-miR-6838-5p, hsa-miR-6856-3p, hsa-miR-6895-5p, hsa-miR-7-5p, hsa-miR-8066, hsa-miR-873-5p,
hsa-miR-99b-5p
